DNA-dependent protein kinase-DNA ligase 4 complex (GO:0005958)
Mus musculus, miEAA, GO Annotations indirect mature

microRNAs (4):
- mmu-miR-686
- mmu-miR-129-5p
- mmu-miR-328-3p
- mmu-miR-324-3p
